Gene list: GOMF_RNA_ENDONUCLEASE_ACTIVITY
Species: Homo sapiens
Database: MSigDB 2026.2.Hs, GO molecular function
Description: RNA endonuclease activity
Exact source: GO:0004521

Members (73):
EXO1 APEX1 PLD6 NUDT12 SND1 ENDOV NUDT16 YBEY RNASE4 RNASET2 INTS11 RNASEL PIWIL3 PRORP ZC3H12A RNASE8 AGO3 ANKZF1 ENDOG PIWIL2 DBR1 ERN2 RNASE1 NYNRIN PIWIL4
ZC3H12C RPP21 SLFN14 KHNYN MBLAC1 STK31 LAS1L LACTB2 POP5 RNASEH1 RNASEK RPP25 AGO4 ERN1 RPPH1 DROSHA TSEN34 RPP40 ZC3H12D CPSF3 RPP38 EXOG FASTKD5 POP1 RPP14
DICER1 ENDOU SMG6 ANG POP4 TSEN2 SLFN13 ELAC1 ELAC2 POP7 RIDA RNASE2 RPP30 PPP1R8 RNASEH2A TSNAX RCL1 PIWIL1 FEN1 NOB1 ZC3H12B SWT1 AGO2
